PMC11481653-mmc33.pdf-118-NCOA2_NCOA2
Homo sapiens, Harmonizome dataset Rummagene Transcription Factor Associations 2026

Study: PMC11481653
Set type: transcription factor
Association: gene-transcription factor associations from automated text-mining of biomedical literature
Measurement: association by text-mining

Genes (11):
PTGS2 NCOA2 NOS2 ESR1 PTGS1 HSP90AB1 AR SCN5A F7 CAMSAP2 ESR2
